# Other mental disorder

Organism: Homo sapiens
Source: Enrichr library PheWeb 2019
Set type: genes mapped to variants associated with a trait
Resource: http://pheweb.sph.umich.edu/

Genes (11):
PSTPIP2 GHRHR NAP1L2 MED13L ZBBX SLC71A1 ATF7IP ARHGAP10 TMEM132D PCDH7 UBE2NL
